GO term: ATP-dependent H3-H4 histone complex chaperone activity
Species: Rattus norvegicus
Database: Gene Ontology annotations
Description: A histone chaperone that carries a H3-H4 histone complex, driven by ATP hydrolysis.
Identifier: GO:0140665
Synonyms: H3-H4 dimer loading activity; histone H3-H4 dimer loading activity
Parent terms: is a H3-H4 histone complex chaperone activity; is a ATP-dependent histone chaperone activity
Aspect: molecular function
Evidence codes: ISO sequence orthology

Genes annotated directly (1):
- Daxx (death-domain associated protein): enables, ISO
